Organism: Homo sapiens
Source: ChEA3 tissue library, lymphatic
Content: genes co-expressed with the factor in samples of this tissue

Co-expressed genes (300):
CD37, POU2F2, CD22, RP11-330H6.5, WDFY4, MS4A1, TLR6, CD74, FMNL3, POU2AF1, FCHSD2, BLK, BANK1, CIITA, SEL1L3, LPAR5, PRAG1, RHBDF2, TLE3, LARGE2, TNFRSF13C, PLD4, MICAL3, CD180, ATP2A3,
ZNF860, TLR10, BTBD6P1, NCF1B, HLA-DQA1, HLA-DMB, ICOSLG, ITPR1, SYK, ADAM28, SP140, SIPA1L3, CYB561A3, IKZF3, SLC12A3, KCNH8, HLA-DOA, SLC2A11, SHISA8, CARNS1, CTA-150C2.20, ST6GAL1, ELK2AP, GGA2, STAT6,
PLEKHG7, PTPN6, ORAI2, RABEP2, BCAS4, NPAP1P4, DBNL, C15orf40, PRR12, DEPDC5, RAPGEF1, CTC-281F24.3, FSCN2, SRRM2, SYVN1, GRAPL, TLR7, BTK, RALGPS2, CRB2, RP11-192H23.4, TBC1D27P, INPP5D, CD79A, RPL9P33,
RP11-815I9.3, PARP15, HVCN1, PTBP1P, ZNF395, AMPD3, TFEB, USP6NL, NPAP1P6, PIK3C2B, ARID1B, CD19, STX7, CTB-133G6.1, CPNE5, BTN2A2, FCRL1, NEK6, LYL1, HLA-DQB1, JADE2, PRKD2, FP325331.1, SWAP70, SPIB,
PPM1K, CLEC17A, CLIP2, TMEM131, PDLIM1P1, CHD7, DENND5B, SIDT2, TRAK1, FGD2, RP11-81A1.8, TTC21A, TCF3, COL19A1, ZNF587P1, RUNDC1, SETBP1, TNK2, ADD2, OR52P1, METTL21A, MAP3K14, TRIM38, SNX22, ABHD17AP5,
LRRC37A4P, RP11-876N24.1, RP11-564A8.4, FTOP1, CSK, BOD1L1, MTCO1P51, KDM2B, SLC38A9, CBFA2T3, KDM4B, OGG1, IGLV1-62, CTD-2245F17.3, DUSP22, ZC3H12D, ANKMY1, TMEM154, SNX29P1, ZNF418, IQCN, KMT2D, LENG8, HLA-DOB, MYO18A,
NCF1, STRBP, PLXNA3, HNRNPA1P70, OR1F12P, MARCHF1, CD79B, LRRC18, KCNN4, DENND4B, ANKRD13A, ITSN2, TMEM268, ARL11, CTD-2509G16.3, GRK3, SLC7A5P2, OSBPL10, MARF1, HLA-DPB1, MGAT3, ZBTB12, LINGO3, HIVEP3, ARID1A,
MS4A14, BHLHE41, IRF8, ZNF594, SEMA7A, ZRSR2P1, GPR152, LTO1, CARD11, MTCO1P54, AD000091.3, CTD-2192J16.20, PTPN2P1, MORC4, OR52N4, CNTRL, BRD4, TRANK1, TBC1D22A, BLOC1S6, FCMR, AFF3, SLC22A20P, LRRC37A2, UGT8,
VAV2, IL18BP, SBF1, ANKRD11, SDK2, PRCD, SLC5A10, GM2A, ZNF439, BCL11A, MS4A4E, NCOA3, NPM1P25, LYN, MORN1, KCNC3, NIBAN3, QRSL1, SLC4A5, SPATC1, KASH5, FAM53B, KRTAP4-16, CIR1P2, ARHGAP24,
STKLD1, IQSEC1, AC109486.1, PRKCB, PSD4, SF1, CARMIL2, PRSS42P, SIDT1, CYSLTR1, ZC3H4, ZNF791, POLR2J3, RHEBP3, ZNF814, TEP1, ZNF397, PMS2P3, ZDHHC4P1, DOCK8, U51561.1, TNFRSF13B, SPDYE16, ZBTB12BP, ZMIZ2,
DGKG, PARVG, ZSCAN29, TTN, SHISAL2A, OR56B1, HLA-DRA, OR52B6, CNR2, PLEKHA2, RP11-159H10.4, MED26, CEP250, DENND3, BMP6P1, RPL41P2, AP002381.2, BLNK, AP000769.1, RP11-12J10.3, COL4A3, TREML2, WNT2B, SYNGR1, SYNE3,
TMED8, TNRC18P1, AIM2, CLECL1, VHL, ERICH1, NPIPB4, RUBCNL, MTMR4, FBXO41, WNT10A, CYBB, ARHGAP25, SAMD11P1, ZNF737, TUT4, NCF1C, BEND4, ATP6V1G1P2, AC087163.2, TCEANC2, PHACTR1, NPIPB3, ZNF107, MYO9B

Transcription factor: PAX5 (paired box 5)
